Organism: Homo sapiens
Source: Harmonizome dataset CCLE Cell Line Gene Mutation Profiles
Set type: cell line
Association: gene-cell line associations by mutation of gene in cell line
Measurement: gene mutation by hybrid capture sequencing

Genes (70):
- PRKDC (protein kinase, DNA-activated, catalytic subunit)
- DAPK3 (death associated protein kinase 3)
- GUCY2C (guanylate cyclase 2C)
- EP300 (EP300 lysine acetyltransferase)
- AKAP9 (A-kinase anchoring protein 9)
- ARFGEF1 (ARF guanine nucleotide exchange factor 1)
- KLK7 (kallikrein related peptidase 7)
- ETV1 (ETS variant transcription factor 1)
- NCAM1 (neural cell adhesion molecule 1)
- TNK2 (tyrosine kinase non receptor 2)
- CPAMD8 (C3 and PZP like alpha-2-macroglobulin domain containing 8)
- PDE4DIP (phosphodiesterase 4D interacting protein)
- ITPR2 (inositol 1,4,5-trisphosphate receptor type 2)
- RPS6KB1 (ribosomal protein S6 kinase B1)
- CEP43 (centrosomal protein 43)
- PRKCZ (protein kinase C zeta)
- ITGB6 (integrin subunit beta 6)
- MAP3K1 (mitogen-activated protein kinase kinase kinase 1)
- SORL1 (sortilin related receptor 1)
- RECQL4 (RecQ like helicase 4)
- BCL3 (BCL3 transcription coactivator)
- ABL2 (ABL proto-oncogene 2, non-receptor tyrosine kinase)
- AAK1 (AP2 associated kinase 1)
- HNF1A (HNF1 homeobox A)
- ILK (integrin linked kinase)
- CLK1 (CDC like kinase 1)
- PGR (progesterone receptor)
- PAX3 (paired box 3)
- VEGFC (vascular endothelial growth factor C)
- CASP4 (caspase 4)
- MSH3 (mutS homolog 3)
- PLCG1 (phospholipase C gamma 1)
- NPM1 (nucleophosmin 1)
- FMN2 (formin 2)
- ALPK1 (alpha kinase 1)
- STK25 (serine/threonine kinase 25)
- STK31 (serine/threonine kinase 31)
- ADAM17 (ADAM metallopeptidase domain 17)
- MAP3K14 (mitogen-activated protein kinase kinase kinase 14)
- HIF1A (hypoxia inducible factor 1 subunit alpha)
- ALPK2 (alpha kinase 2)
- FLI1 (Fli-1 proto-oncogene, ETS transcription factor)
- EPHA5 (EPH receptor A5)
- MYLK (myosin light chain kinase)
- FN1 (fibronectin 1)
- NEK3 (NIMA related kinase 3)
- SMC2 (structural maintenance of chromosomes 2)
- DDR2 (discoidin domain receptor tyrosine kinase 2)
- MCM3AP-AS1 (MCM3AP antisense RNA 1)
- SHISAL2A (shisa like 2A)
- TMEM123 (transmembrane protein 123)
- EPHB6 (EPH receptor B6)
- BCR (BCR activator of RhoGEF and GTPase)
- PTK2 (protein tyrosine kinase 2)
- CNTN6 (contactin 6)
- MAF (MAF bZIP transcription factor)
- TLK1 (tousled like kinase 1)
- DICER1 (dicer 1, ribonuclease III)
- PIK3C2G (phosphatidylinositol-4-phosphate 3-kinase catalytic subunit type 2 gamma)
- MAP3K5 (mitogen-activated protein kinase kinase kinase 5)
- NFIA (nuclear factor I A)
- CDK11B (cyclin dependent kinase 11B)
- EGF (epidermal growth factor)
- FBN2 (fibrillin 2)
- NR1H2 (nuclear receptor subfamily 1 group H member 2)
- AKAP12 (A-kinase anchoring protein 12)
- ADAM28 (ADAM metallopeptidase domain 28)
- TP63 (tumor protein p63)
- LRP1 (LDL receptor related protein 1)
- ASPH (aspartate beta-hydroxylase)

Gene set: HS688AT
